Organism: Homo sapiens
Source: ChEA3 tissue library, brain
Content: genes co-expressed with the factor in samples of this tissue

Co-expressed genes (300):
ZNF429, EIF4A2P3, AP000349.1, AP000349.2, PIGB, BIRC2, GEMIN8, EEF1DP7, RP3-354N19.3, SNRPCP16, AGBL1, MKRN5P, ARID2, RP11-170N16.2, OR13C1P, RP1L1, UBTFL11, CTD-2206N4.4, EEF1A1P42, TEX9, RDH16, ACSM2A, CTCFL, RP11-574E24.3, AC073333.1,
GABPB2, PTBP2, ZNF72BP, ALG10B, HMGB2, HNRNPH1, RP4-612C19.2, EPHX3, RPS3P2, TRA2A, SMC2, ZCCHC7, TOR1AIP2, LDHAL6CP, EIF4A2P4, ANKS4B, HSD17B7, AF131215.1, CC2D2B, HNRNPA1P64, CDKAL1, HNRNPA1P7, AMD1P4, KIF20A, MMS22L,
CKS2, MTPAP, COLEC11, PHIP, GBP6, DENND1B, RP1-76C18.1, TRPM7, ZBTB10, GALR1, IFT88, LRRC37A14P, RP11-749H20.3, SOX11, TMPRSS13, FNIP1, NIBAN3, CLN3, PRORP, PBK, TLK1, CNKSR3, RANBP17, ALPK1, CKAP2L,
BARD1, RP11-114G11.3, NUP107, TRMT2B, NUSAP1, EXOC3L4, HTN1, STK17B, ASZ1, AKR1B15, PCMTD1, EEF1A1P36, NFIA, ZNF626, ETNK1, TMEM209, KCP, CASP2, EIF4E, RAD51AP1, CRLF3, TMEM182, ZNF492, NECTIN4, DISC1,
MIER1, TIMM23B, RP11-484L7.2, ADGRD2, MELK, SLC16A7, ZDHHC8BP, POLQ, DOCK11, PPP6R3, TMEM33, CEP97, LCOR, MARCKSL1P2, NPAP1, ORC6, LRRC28, CTD-2554C21.2, KIF20B, SLCO4C1, ATP5PDP4, AKAP13, AFG2A, OLA1P3, MDM4,
CHST5, TTLL10, KLHL24, LETM2, ZNF556, SRSF10, DYNAP, ULK4P1, BMS1, KIF11, SYNE2, CA5B, FAM171B, RP11-153M7.3, TAF5, ATM, CEP192, OCLN, CCT4P2, MRE11, PAN3, G6PC1, MKI67, TRIM13, UGT2A1,
SET, KNL1, RP11-692N5.2, ZNF665, GDAP2, CHD7, CDK1, IRAK4, LYL1, ANAPC15, MSL2, RGPD5, CEP95, CYSLTR1, SIGLEC10, RP11-74M13.4, SEC22B, EXOSC6, SMIM31, REXO1L1P, NMNAT1, ZNF624, CCDC125, CTC-359D24.3, WDR36,
ANP32E, SLC30A2, POFUT3, DLGAP5, ELF2, ATAD2, ING3, RSPH3, LDHAL6A, ORC4, TP53, REST, TCF23, AC007238.1, KMT2C, GGT6, RNF125, ASPM, BAG4, ZNF568, TNFRSF9, TRAPPC2, SPN, RP11-278L15.6, ZNF969P,
AL365202.1, RFTN1P1, NOSTRIN, FUT8, AL023806.1, SMC4, NANOG, EFCAB3, CHP2, H4C16, ANKRD36BP2, ZNF562, LRRC8E, MED13, FCAR, ZNF660, MPV17L, HBP1, WEE1, PTGR2, PTGIR, ATP8B3, CFAP107, TSC22D2, RRP15,
CENPF, ANKRD10, DBF4, CTD-2410N18.1, TMEM236, ACTG1P4, KIF14, RP11-3K24.1, OR1F12P, CHD9, NCAPG, RP11-386I23.1, RP4-814D15.2, CTC-421K24.1, ZC3H11D, DAPK2, MIS18BP1, OR7D2, KCNE4, DEPDC4, METTL21EP, RP5-1000K24.2, AIMP1, ALMS1, CTC-278L1.1,
RP11-307A17.2, TBC1D31, CTD-2318O12.1, PPIP5K2, TSSC2, ESCO2, MRPL42, BEND4, CRX, SLC12A2, NCMAP, SHISAL2A, RP11-10O17.1, PCBD2, IYD, FAM111A, EIF2S3, NHSL1, CTRC, TIGD1, INTS6, WHAMMP3, SKIL, ZNF728, ZNF638,
BPTF, TFAP2C, HDAC9, HLTF, RP11-22B23.2, LCLAT1, PDK1, CHORDC1, GTF2IP7, TTC39DP, ZNF519, HELB, INSL6, SLC7A9, STRN3, PTPRG, RAP2B, G3BP1, STK31, STON2, ECT2, NPHP3, LRRCC1, KIR3DX1, USP37

Transcription factor: LIN54 (lin-54 DREAM MuvB core complex component)
